Organism: Homo sapiens
Source: Enrichr library Rare Diseases AutoRIF Gene Lists
Set type: genes associated with a disease
Resource: https://amp.pharm.mssm.edu/geneshot/

Genes (30):
FLNA, HES5, NOTCH1, JAG1, MAL, TNFSF11, HES1, MMP2, C5, RUNX2, FLNB, MAFB, DLL3, TRIO, PKD2, ARC, PTHLH, CD19, C7, C6, MMP14, NOTCH2, FBXW7, IL6, FLNC,
BGLAP, NOTCH3, MAF, C2, CD163

Gene set: Acroosteolysis with osteoporosis and changes in skull and mandible
